Disease: Preterm Intraventricular Hemorrhage
Species: Mus musculus
Database: Rat Genome Database disease ontology annotations
Identifier: DOID:9000895
Parent terms: is a Obstetric Labor Complications; is a Intraventricular Hemorrhage
Evidence codes: IEP expression pattern; ISO sequence orthology

Genes annotated directly (4):
- Gsn (gelsolin): IEP PMID:28755273
- Sema6b (sema domain, transmembrane domain (TM), and cytoplasmic domain, (semaphorin) 6B): ISO from ClinVar PMID:31474318
- Zfp292 (zinc finger protein 292): ISO from ClinVar
- Cnot1 (CCR4-NOT transcription complex, subunit 1): ISO from ClinVar PMID:25741868
